# Congenital alpha2-antiplasmin deficiency

Organism: Homo sapiens
Source: Orphanet rare diseases and associated genes

A rare hemorrhagic disorder caused by congenital deficiency of alpha2 antiplasmin, leading to dysregulated fibrinolysis and is characterized by a hemorrhagic tendency presenting from childhood with prolonged bleeding and ecchymoses following minor trauma and spontaneous bleeding episodes (often in unusual locations like diaphysis of long bones).

Associated genes (1):
- SERPINF2 (serpin family F member 2): disease-causing germline mutation(s), PMID:17961166 PMID:11472338

Identifier: ORPHA:79
Parent terms: is a Rare hemorrhagic disorder due to a constitutional coagulation factors defect; is a Serpinopathy with loss of serpin function
